# MELJUSO SKIN TenPx09

Organism: Homo sapiens
Source: Enrichr library CCLE Proteomics 2020
Set type: proteins with high abundance in a cell line or tissue by mass spectrometry
Resource: https://portals.broadinstitute.org/ccle

Genes (340):
ABCA1, ACOT7, ACSL3, ADCK2, AFG1L, AKT3, ALKBH8, AMOTL1, AMPH, ANKH, ANKRD28, ANKRD44, ANKRD54, ANXA5, AP1S2, AP3D1, AP5S1, APLF, APOA1, ARIH2, ARMC9, ARMCX1, ATG9A, ATMIN, ATOX1,
ATP6V0C, ATP6V1A, ATP6V1B1, ATP6V1B2, ATP6V1E1, ATP6V1H, AZI2, BACE2, BBC3, BCAS3, BLTP1, BLVRA, BTBD1, C15orf61, CADM1, CALU, CAMK4, CAST, CCDC138, CCN3, CD248, CD74, CDH19, CDK18, CEP170,
CHL1, CHM, CHURC1-FNTB, CLCN6, CNEP1R1, COA1, COL13A1, COL19A1, COLGALT1, COPZ2, CPEB4, CRELD2, CSRP1, CSRP2, CST7, CYCS, CYP2U1, DCHS1, DCPS, DCT, DIP2C, DMXL1, DNAH11, DOCK7, DPYSL4,
DTWD2, DUSP4, EML6, ENG, EVI2A, EVI5, FAAP100, FAHD2A, FAM20C, FAM219A, FANCB, FBH1, FBXO7, FEM1A, FHOD1, FLT4, FRG1, FRMD5, FYN, GAGE7, GARS1, GAS7, GDF15, GJB1, GLI1,
GPAT4, GPBP1, GPM6A, GPR143, GSN, GSTO1, GULP1, HARS1, HELZ, HERC2, HLA-DPA1, HLA-DPB1, HLA-DRA, HLA-DRB3, HMG20B, HPS4, HPS5, HYI, ICAM1, IER3IP1, IGHG3, IGSF3, IL10RB, IL13RA2, IL1RAP,
INPP5F, IRGQ, ISG20, JMJD6, KAT2B, KATNAL1, KCNAB2, KIAA0930, KIF27, KLHDC8B, LGALS1, LPXN, LRRFIP2, LZTS1, MAP1LC3A, MAP1LC3B2, MAP2K2, MAPDA, MAPK1, MCAM, MCOLN1, MELTF, MFAP3, MFAP3L, MFGE8,
MFSD11, MFSD12, MICA, MICAL3, MID1, MID2, MIER2, MIMS1, MITF, MLIP, MMP13, MMP14, MMP15, MON1A, MOSPD2, MT1G, MTSS1, MUCL3, MYO5A, MYO9A, MYO9B, NAT9, NCAM1, NCKIPSD, NDFIP1,
NDST2, NEFM, NGFR, NHSL1, NIBAN1, NLRP10, NOX1, NOX5, NPC1L1, NR4A3, NRP2, NRSN2, OBSCN, OGG1, OSBP2, OXSR1, PACSIN2, PALM2AKAP2, PANK3, PARVB, PAX7, PCBP4, PCDHGC4, PGPEP1, PGR,
PHF20L1, PIKFYVE, PIP, PITPNB, PLA2G4F, PLA2G7, PLEKHG5, PMEL, PODXL2, POT1, POU3F2, POU3F3, PPM1F, PPP2R5B, PRKAR1A, PRKCD, PRKG2, PRLR, PROS1, PRPH, PRPSAP1, PSMC4, PSMD13, PSMD8, PTPRG,
PXDC1, PYGB, QDPR, QPCTL, RAB32, RAB38, RAB6B, RABGGTB, RAD51D, RASA3, RNF11, RNF130, RNF14, RP9, SAAL1, SAMD4A, SARM1, SCRN1, SEC14L1, SERPINE2, SETBP1, SGCD, SGCE, SH2D3C, SH3KBP1,
SH3PXD2A, SH3PXD2B, SHANK3, SIRPA, SLC16A6, SLC1A4, SLC23A2, SLC25A16, SLC25A4, SLC25A52, SLC27A4, SLC36A1, SLC43A3, SLC46A3, SLC6A6, SLC7A1, SMG8, SMPD1, SMTNL1, SNAPC4, SNCA, SNX11, SNX30, SNX8, SOX10,
SOX6, SP8, SPARC, SPHK1, SPRY2, SPTB, SSH1, ST3GAL4, STK31, STK36, STOM, STOML1, STXBP1, STYXL2, SYDE1, SYNE3, SYNGR1, TATDN2, TAX1BP1, TBC1D10A, TBC1D14, TBC1D16, TBCCD1, TBX2, TDRD12,
TENT5C, TEX264, TEX9, TIGD5, TIMP2, TIMP3, TLK2, TLR9, TMEM161B, TMEM167A, TMEM175, TPCN2, TPRA1, TRAF1, TRIM2, TRPV2, TSPAN4, TSPAN5, TUBB4A, TWF2, TXNL4B, TYR, TYRP1, UAP1L1, UBE2O,
UGT2B4, UNC45B, UNC5C, UPP1, URGCP, USP32, VGLL3, VPS26C, WBP2, WDR81, ZBTB45, ZEB2, ZFYVE16, ZNF622, ZNF669
